Organism: Macaca mulatta
Source: Gene Ontology annotations
Aspect: biological process
Evidence codes: IEA electronic annotation

Genes annotated directly (1):
- SLC26A7 (solute carrier family 26 member 7): involved in, IEA

GO term: gluconate transmembrane transport
The process in which gluconate is transported across a membrane. Gluconate is the aldonic acid derived from glucose.
Identifier: GO:0035429
Synonyms: gluconate membrane transport
Parent terms: is a carbohydrate transmembrane transport; is a aldonate transmembrane transport
